GO term: AMPylase activity
Species: Bos taurus
Database: Gene Ontology annotations
Description: Catalysis of the reaction: ATP + protein = diphosphate + adenylyl-protein; mediates the addition of an adenylyl (adenosine 5'-monophosphate; AMP group) to L-serine, L-threonine, and L-tyrosine residues in target proteins.
Identifier: GO:0070733
Synonyms: adenosine monophosphate-protein transferase activity
Parent terms: is a adenylyltransferase activity
Aspect: molecular function
Evidence codes: IEA electronic annotation

Genes annotated directly (2):
- FICD (FIC domain protein adenylyltransferase): enables, IEA
- SELENOO (selenoprotein O): enables, IEA
